GO term: atrioventricular canal morphogenesis
Species: Canis lupus familiaris
Database: Gene Ontology annotations
Description: The developmental process by which an atrioventricular canal is generated and organized.
Identifier: GO:1905222
Synonyms: atrial canal morphogenesis; atrio-ventricular canal morphogenesis; AV canal morphogenesis; AVC morphogenesis
Parent terms: is a anatomical structure morphogenesis; part of atrioventricular canal development
Aspect: biological process
Evidence codes: IEA electronic annotation

Genes annotated directly (2):
- ENG (endoglin): involved in, IEA
- TBX2 (T-box transcription factor 2): involved in, IEA
